Polymyositis
Homo sapiens, Comparative Toxicogenomics Database

Identifier: MESH:D017285

Marker or mechanism genes (5):
- TNF (tumor necrosis factor): PMID 7979221
- IL6 (interleukin 6): PMID 7979221
- CYP27B1 (cytochrome P450 family 27 subfamily B member 1): PMID 20427501
- IL1A (interleukin 1 alpha): PMID 7979221
- IL1B (interleukin 1 beta): PMID 7979221
